dermatitis
Xenopus tropicalis, Alliance of Genome Resources disease annotations

A skin disease characterized by itchy, erythematous, vesicular, weeping and crusting patches of skin.

Identifier: DOID:2723
Synonyms: dermatitides; inflammatory skin disease; skin inflammation
Parent terms: is a skin disease; is a Inflammation
Child terms with annotated genes: acrodermatitis (4); contact dermatitis (99); photosensitivity disease (21); pyoderma (3); pustulosis of palm and sole (2); bullous skin disease (82); seborrheic dermatitis (5); Drug Eruptions (46); Exfoliative Dermatitis (5); Neonatal Inflammatory Skin and Bowel Disease (2)
Evidence codes: IEA electronic annotation

Associated genes (10):
- fgf2 (fibroblast growth factor 2): implicated via orthology, IEA based on FGF2 (Hsa)
- col1a1 (collagen, type I, alpha 1): marker via orthology, IEA based on COL1A1 (Hsa)
- znf750 (zinc finger protein 750): implicated via orthology, IEA based on ZNF750 (Hsa)
- mhc1-uca (major histocompatibility complex, class 1, UC alpha chain): implicated via orthology, IEA based on HLA-B (Hsa)
- ikbkb (inhibitor of kappa light polypeptide gene enhancer in B-cells, kinase beta): implicated via orthology, IEA based on IKBKB (Hsa)
- tnf (tumor necrosis factor): implicated via orthology, IEA based on TNF (Hsa)
- hcn2 (hyperpolarization activated cyclic nucleotide gated potassium channel 2): marker via orthology, IEA based on Hcn2 (Rno)
- trpv3 (transient receptor potential cation channel, subfamily V, member 3): implicated via orthology, IEA based on Trpv3 (Rno)
- mhc1-uaa (major histocompatibility complex, class I, UA alpha chain): implicated via orthology, IEA based on HLA-B (Hsa)
- adrb2 (adrenoceptor beta 2): implicated via orthology, IEA based on ADRB2 (Hsa)

Further genes annotated to more specific terms (193):
mmp1, xpc, tnfaip6, tgm5, LOC100494460, ercc4, azgp1 (provisional), cd40, LOC101734099, il21r, apoc1, terf2, LOC101730710, ercc5, mhc2-daa, casp10, stat4, egfr, ngf, cfb, atp2b1, mhc1-uda, LOC101732468, fermt2, cldn23,
odc1, serpinb6, XB22062350, cd36l, xpa, mhc1-uba16.2, mhc1-uba1.2, lta, ctla4, LOC100489735, stat6, dsg1, pcdh1, apoe, LOC100494615, cd36, nod1, ngfr, tlr8, cd40lg, vegfb, il4r, il13ra1, gtf2h5, LOC100490728,
mhc1-uba2, pstpip1, LOC100497762, itgb4, hnmt, mhc1-uba13, csta.2, tlr7, XB5960289, atp2c2, casp1, mhc1-uba13.5, col6a6, LOC100491968, ccl20, kdr, mr1l, ctse, ccl27, LOC116406858, mhc1-uba14, fermt3, LOC105948365, krt61, mhc1-uba16.4,
ctsg, mhc1-uba16, clu, krt17, nr1i2, ercc1, col17a1, LOC100497914, havcr1, mbl2, fcrla, lamb3, mhc1-uba2.2, lamc2, LOC100485927, LOC100491547, ccl20.2, cat.2, mhc1-uba7.6, npsr1, vdr, mmp9.2, timd4, ms4a1, mhc1-uba5,
fcrlb, LOC100494743, LOC100492966, nfkbia, ifng, kdrl, mhc1-uba6, mhc1-uba12, gstt1, wasl, atp2c1, LOC100494132, casp8, il18bp, selp, grip1, LOC100494903, cast, mhc1-uba13.3, ddb1, LOC116406716, mhc1-uba13.2, LOC108646250, LOC116406860, mhc1-uba16.3,
col7a1, cat, tmem79, mhc1-uba4, mhc1-uba13.4, csta, LOC101734387, il18, eln1, slc39a4, cat.3, dst, relb, cldn1, LOC100488536, atp2b3, mhc2-dab, uvssa, itga3, lama3, LOC100491214, tap2, krt78.9, LOC100495962, mhc1-uba15,
fermt1, LOC100492134, il13ra2, ntrk1, c3, ccl20a, ddb2, adam17, vegfa, polh, ercc2, mhc1-uba7.5, f2, mhc1-uba7.2, ccr2, brd2, xrcc1, anxa1, tgfb1, anxa1.3, LOC100490385, gstm1, itga6, exph5, ercc3,
tlr2, mhc1-uba7.3, fcgr1, cd151, LOC100496716, ercc6, nfkbiz, bdnf, shoc2, plec, mmp2, klhl24, mhc1-uba7.4, ercc8, LOC105947414, cd80, dock8, sell
